Organism: Homo sapiens
Source: Harmonizome dataset GeneRIF Biological Term Annotations
Set type: biological term
Association: gene-biological term associations from literature-supported statements describing functions of genes
Measurement: association by literature curation

Genes (87):
- ABCA1 (ATP binding cassette subfamily A member 1)
- ACTA1 (actin alpha 1, skeletal muscle)
- EMP2 (epithelial membrane protein 2)
- ABI1 (abl interactor 1)
- BCL2L11 (BCL2 like 11)
- TLR1 (toll like receptor 1)
- ADD1 (adducin 1)
- BSG (basigin (Ok blood group))
- LMAN1 (lectin, mannose binding 1)
- IFNB1 (interferon beta 1)
- TNFRSF10A (TNF receptor superfamily member 10a)
- ABL1 (ABL proto-oncogene 1, non-receptor tyrosine kinase)
- RAF1 (Raf-1 proto-oncogene, serine/threonine kinase)
- FLOT1 (flotillin 1)
- CASP1 (caspase 1)
- MEN1 (menin 1)
- SULF2 (sulfatase 2)
- MMP3 (matrix metallopeptidase 3)
- MMP1 (matrix metallopeptidase 1)
- BIK (BCL2 interacting killer)
- TERT (telomerase reverse transcriptase)
- HIF1A (hypoxia inducible factor 1 subunit alpha)
- FTH1 (ferritin heavy chain 1)
- CRP (C-reactive protein)
- MAVS (mitochondrial antiviral signaling protein)
- IRF7 (interferon regulatory factor 7)
- PLA2G4C (phospholipase A2 group IVC)
- IL10 (interleukin 10)
- CD59 (CD59 molecule (CD59 blood group))
- MICA (MHC class I polypeptide-related sequence A)
- JUN (Jun proto-oncogene, AP-1 transcription factor subunit)
- IL6 (interleukin 6)
- MIR146A (microRNA 146a)
- VEGFA (vascular endothelial growth factor A)
- RAB4A (RAB4A, member RAS oncogene family)
- BAK1 (BCL2 antagonist/killer 1)
- PDGFRB (platelet derived growth factor receptor beta)
- ACTR2 (actin related protein 2)
- WASF2 (WASP family member 2)
- NECTIN1 (nectin cell adhesion molecule 1)
- SULF1 (sulfatase 1)
- PRF1 (perforin 1)
- MMP9 (matrix metallopeptidase 9)
- DYNC1H1 (dynein cytoplasmic 1 heavy chain 1)
- MAPK8 (mitogen-activated protein kinase 8)
- NLRP3 (NLR family pyrin domain containing 3)
- CFH (complement factor H)
- ADORA2B (adenosine A2b receptor)
- PPARG (peroxisome proliferator activated receptor gamma)
- SLC18A1 (solute carrier family 18 member A1)
- CFTR (CF transmembrane conductance regulator)
- HMGB1 (high mobility group box 1)
- BICD1 (BICD cargo adaptor 1)
- MAPK3 (mitogen-activated protein kinase 3)
- BAG1 (BAG cochaperone 1)
- TNF (tumor necrosis factor)
- SLPI (secretory leukocyte peptidase inhibitor)
- BAX (BCL2 associated X, apoptosis regulator)
- MAPK1 (mitogen-activated protein kinase 1)
- AKT1 (AKT serine/threonine kinase 1)
- NOD1 (nucleotide binding oligomerization domain containing 1)
- PDGFB (platelet derived growth factor subunit B)
- PIN1 (peptidylprolyl cis/trans isomerase, NIMA-interacting 1)
- TLR2 (toll like receptor 2)
- TLR4 (toll like receptor 4)
- FGF2 (fibroblast growth factor 2)
- CCR5 (C-C motif chemokine receptor 5)
- OLR1 (oxidized low density lipoprotein receptor 1)
- IFNG (interferon gamma)
- HSPD1 (heat shock protein family D (Hsp60) member 1)
- NR1H3 (nuclear receptor subfamily 1 group H member 3)
- BAD (BCL2 associated agonist of cell death)
- ACO1 (aconitase 1)
- PPARA (peroxisome proliferator activated receptor alpha)
- BBC3 (BCL2 binding component 3)
- IRF3 (interferon regulatory factor 3)
- SNAPIN (SNAP associated protein)
- MBL2 (mannose binding lectin 2)
- TRAF3 (TNF receptor associated factor 3)
- IL18 (interleukin 18)
- ACTR3 (actin related protein 3)
- TMBIM4 (transmembrane BAX inhibitor motif containing 4)
- MYD88 (MYD88 innate immune signal transduction adaptor)
- STING1 (stimulator of interferon response cGAMP interactor 1)
- F3 (coagulation factor III, tissue factor)
- MCL1 (MCL1 apoptosis regulator, BCL2 family member)
- HTRA1 (HtrA serine peptidase 1)

Set: chlamydia
